S-Trityl-L-cysteine
Homo sapiens, DSigDB

Evidence: ChEMBL activity

Targets (1):
- KIF11 (kinesin family member 11)
